Organism: Homo sapiens
Source: Enrichr library CCLE Proteomics 2020
Set type: proteins with high abundance in a cell line or tissue by mass spectrometry
Resource: https://portals.broadinstitute.org/ccle

Genes (283):
AAK1 ABCE1 ABCF2 ACTL8 ADIPOR2 ALKBH8 APEX2 ARL6 ASNS ASTE1 ATP11C ATR ATRIP B4GALT6 BCAR1 BPGM BTBD1 BUD31 BZW1 C10orf71 C2 CACNB3 CARD16 CARD8 CARS1
CASP5 CBL CCDC66 CCNB1 CD93 CDC123 CDC20 CDC7 CDH5 CDK17 CHEK1 CHORDC1 CIP2A CLDN11 CLEC2B CLSPN CMIP CMSS1 CMTM7 COPS7B CSNK2A1 CTPS1 CTU2 CUL2 CYP7B1
DCX DIMT1 DNAAF5 DPF3 DPP9 DPYD DRG1 DTD1 DTL DUSP12 DYRK1B ECSCR EEF1G EFHD2 EIF2A EIF2AK2 EIF3D EIF3M EIF4G1 ENC1 EPHX4 ERI1 ESAM FAM184B FARSB
FAU FBH1 FBXW5 GCLM GEMIN4 GEMIN5 GID4 GIMAP1 GIMAP4 GINS1 GLTP GNL3L GNPDA2 HAL HDAC8 HPRT1 HSH2D ICAM2 IFI44 IFIH1 IGDCC4 IGSF1 IL1A IL1R2 IL37
INPP5B IPO11 IPO7 IRAK2 ITGA10 JAK3 JAM3 JUN KCTD16 KCTD8 KCTD9 KIF4A KLB KLHL20 KLHL27 KLHL4 KLHL5 KPNA1 L1TD1 LAMP5 LARS1 LATS2 LIPT1 LRRIQ1 MACF1
MAP4K3 MAP4K4 MAPKBP1 MED12L MEF2A MGAT4A MISO1 MITD1 MKLN1 MLKL MMP13 MMRN1 MMRN2 MOB3C MON1A MPZL2 MRPL54 MSN MTERF1 MYH8 MYLK3 NAA15 NABP1 NCEH1 NCF2
NKX2-3 NKX2-5 NLRP1 NMD3 NOG NOS3 NOX5 NRBP1 NSMF NUDT7 OAS2 OAS3 ORC6 OTUD5 PDGFA PECAM1 PIWIL2 PKIG PLEKHG5 PLEKHM3 PNP PORCN PPP4R3B PRKCH PRLR
PROCR PRTFDC1 PSMD13 PTK2 PTPN12 PTPRN2 RAB7B RAPH1 RASIP1 RASSF3 RBIS RECQL REPIN1 RHOC RIN2 RIPOR1 RNF43 RPIA RPL10 RPL12 RPL23 RPL23A RPL26L1 RPL32 RPL36
RPL36A RPL37A RPL38 RPLP0 RPS11 RPS13 RPS15A RPS17 RPS18 RPS19 RPS2 RPS20 RPS23 RPS24 RPS4X RPS5 RPS6 RPS7 RPS8 RRM2 RSU1 RTN1 RUNX1T1 RWDD2B S100A6
SACK1E SACS SCARF1 SEMA3E SERPINB8 SH2D3C SHC1 SIRAL1 SLAMF6 SLFN11 SLK SMARCAL1 SMG5 SMURF1 SNAI2 SNPH SNRK SOWAHD SPRY2 SRPRA STK25 SWAP70 SYT11 TBC1D12 TBC1D25
TCAF2 TCN1 TEX9 TGM2 TIE1 TIFA TMEM35A TNPO1 TOE1 TPK1 TRIT1 TRMT6 TRPC1 TTI2 TXNRD1 UAP1 UBE2H UBE2S UBE2W UCK2 UGT3A2 USP12 USP18 USP51 VAT1L
VEPH1 VOPP1 WHRN XRCC4 YBEY YES1 ZNF277 ZYX

Gene list: TYKNU OVARY TenPx08
